# Tcf7l2 (transcription factor 7 like 2, T cell specific, HMG box)

Organism: Mus musculus
Source: ChIP-Atlas target genes
Method: ChIP-seq peaks within 1 kb of the transcription start site, averaged over public experiments; at most 1,000 genes are listed

Genes ranked by mean peak score (1000):
Cyb5r4, Zfp142, Bcs1l, Znrf3, Tcf7, Axin2, Ddx20, Zfp703, Snx17, Eif2b4, Coq2, Lgr5, Cuedc2, Sp5, Sec31a, Ormdl3, Slc25a28, Uqcc6, Phospho1, Hoxb4, Zfp219, Zfp775, Amotl2, Taf1, Cox20,
Mon1b, Tnfrsf19, Pip5k1c, Gtf2b, Arl2, Ppme1, C2cd3, Hjurp, A730008H23Rik, Zfp12, Col18a1, Zfp354b, Rev1, Oasl1, Rbm25, Tpra1, Relch, Pign, Sphk2, Med1, Kbtbd3, Aasdhppt, Lect2, Ism2, Gabrb2,
Pgap1, Trmt9b, Nr1d1, Prrc1, Coq10a, Mgst1, Timm22, Acadl, Rictor, Il17rd, Ddx3x, Ptprs, Myorg, Zswim6, Dars2, Yaf2, Mbd6, Sspn, Sp9, Gtf2f2, Sp8, Klf4, Sat1, Hsd17b7, Cmss1,
Asmt, Rsl24d1, Pdia4, Tcf7l2, Grb7, Rbm4, Diaph2, Aebp1, Ppfia4, Timmdc1, Slc30a6, Tuba1a, Socs1, Ercc6, Dcaf1, Smpd3, Thoc1, Flcn, Gulo, Zmiz1, Pon2, Serpinb6a, Ripk1, Csnk1a1, Shc1,
Cks1b, Zfp1, Rrn3, Septin9, Plekhg2, Lrp10, Nrep, Hrob, Cyp1b1, Nkd1, H2bc21, H2ac20, Tmem147, Mtx2, Smpd4, Inf2, Hspbp1, Sdr42e1, Srsf7, Oga, Cdk5r1, Ptov1, Lipe, Chp1, Ptp4a2,
Cs, Fam185a, Ccdc146, Nr4a1, Caprin1, Dusp4, Crls1, Hmga1b, Hmga1, Txnl4b, Dhx38, Pla1a, Ctif, Fam50b, Sc5d, Pdlim4, Sptlc2, Ndrg3, Eeig1, Pla2g6, Yipf5, Sult2a8, Exd1, Bhlhe40, Hpgd,
Tnrc18, Nadk2, Pemt, Plcg1, Gramd1a, Auts2, Etv6, Cyp2e1, Shisa3, Saxo6, Sh2b1, Nr5a2, Rbm10, Ndufb11, Tmem65, Arid3a, Grcc10, Timm10, Rfwd3, Taf15, Akap13, Ska2, Prr11, Creld1, Ttll13,
Ier5l, Cln6, Tmem87b, Bcam, Ambra1, Usp22, Rheb, Ttpa, Psmd14, Fam53c, Hoxc5, Retreg2, Osbp, Cnppd1, Zfp445, Habp2, Larp4, Acvr1c, Pcmtd1, Mnt, Minar2, Dynlt2a2, Dynlt2a3, Pkm, Ralgapb,
Kifc1, Rps29, Ptk7, Laptm4b, Mars1, Srr, Smg6, Cfap46, Hdlbp, Plrg1, Stoml2, Pbk, Clasp1, Pcmt1, Lats1, Irf2, Slc25a27, Cyp39a1, Slc35b4, Tcte3, Fgf18, Nolc1, Sh3pxd2a, Ndufb5, Mrpl47,
M6pr, Ddx39b, Crem, Ermard, Crebl2, Apoc2l, Apoc4, Slc35a3, Sike1, Robo2, Notum, Bub3, Lsm2, Fnip1, Ivns1abp, Sulf1, Pygo1, C1qtnf7, Sorbs1, Trim59, Tspan12, Fktn, Vwa3b, Pim1, Phrf1,
Mia2, Nkx6-1, Usp2, Ncam1, Plxna2, Eif4g1, Aldh3a2, Bmp7, Fsip1, Wnk4, Chmp2b, Tshz1, Ckap2l, Amd2, Amd1, Rfx3, Zfp672, Srrm1, Six4, Ttc7, Kifc5b, Ccdc69, Frat1, Cd302, Dkk1,
Hnrnpd, Tsacc, Cct3, Bnip3, Vps11, Sdhaf2, Cpsf7, Knstrn, Ptgr3, Maged2, Arsg, Ermardl1, Ermardl2, Chrna6, Efs, Slk, Elk4, Ddx27, Fis1, Lrrc58, Thap12, Tesk2, Akt2, Chka, Tex14,
Ajuba, Smarca4, Cndp2, Gbp7, Neurl1a, A130010J15Rik, Asgr1, Ap3m1, Adk, Ric3, Atg2a, Ccdc34, Urod, Hectd3, Smc6, Gen1, Arf3, Rpn2, Mroh8, Cltc, Trim2, Rnase4, Ang, Mtus1, Dad1,
Ccdc85c, Abhd4, Tigd5, Eef1d, Smad4, Hexim2, Gm14092, Nrg2, Ubald2, Blvrb, Pias4, Tcf3, Cfh, Wdr89, Gipc1, Cdkn2aip, Zfp827, Mpp2, Tubg1, Retreg3, Gas1, Cirbp, Nkrf, Cep55, Birc6,
Cyp2d26, Tram1, Fbxo8, Cep44, Evi5, Hoxa4, Lrp8, Rsf1, Aamdc, Aox1, Timm8a1, Baz1b, Akr1b1, Cxxc1, Cfb, Rin2, Cenpv, Arhgap11a, Stac2, Plec, Slc25a40, Dbf4, Sema4f, Fbxo21, Lmo7,
Abcd2, Snrpe, Cdk4, Ptp4a1, Trappc9, Plk2, 6430548M08Rik, Zfat, Cdh22, Ptrhd1, Cenpo, Fbp1, Ftsj1, Vmn2r4, Bmper, Ubxn8, Klf6, Cars2, Afdn, Sinhcaf, Mtf2, Ptprg, Socs3, Oog1, Mkrn2,
Gm2042, Npcd, Cbx6, Leprotl1, Atp6v1e1, Rp9, Pdk4, Katnal2, Abhd16a, Rab5a, Evi2b, Upp2, Lrpprc, Nap1l4, Usp36, Usp16, Trmo, Ngdn, Slc6a12, Tmem242, Septin11, Brd2, Rab35, Mrc2, Nr2f6,
Rbm47, Atp5mc1, Luc7l2, Tent2, Bpifb5, Sipa1l2, Mfn2, Bkgd, Rnf5, Oxct1, Ankrd13a, Hdac2, Tdp1, Efcab11, Orc4, Mbd5, Sp7, Crct1, Mpdu1, Myo7b, Golm1, Tm4sf4, Fh1, Manf, Cnot6,
Chordc1, Eif5a, Smad3, Tomm20, Rbp4, Kmt2d, Sypl1, Rnf14, Hapln3, Spock2, Slc25a39, Gsr, Slu7, Cdk11b, Dusp2, Mrpl15, Elovl5, Kat7, Neo1, Leap2, Rmnd1, Dcph1, AI413582, Tmem106b, Hmg20b,
Rnf44, Cacybp, Gm4791, Gpx8, 1600014C10Rik, Bcar1, Sox14, Srbd1, Yif1a, Usp47, Mtarc2, Mrpl30, Mitd1, Prdm10, Ilf3, Sv2c, Slc17a8, Kdm2a, Atg101, Faap20, Proser3, Hspb6, Rpf2, Smim11, Adora2a,
Exoc6, Scaf8, Ehbp1, Zfp597, Gm10509, Ttc41, Tmem19, Krt9, Ttll4, Txndc2, Acnat1, Schip1, Cdt1, Syt12, Plch1, Pcolce, Khdrbs1, Nedd9, Dcn, Hinfp, Srp19, Ndufv1, Lclat1, Cdhr1, Ubald1,
Bcas2, Stra6l, Nab2, Dst, Cdh2, Csrp2, Etv4, Mrpl10, Lrrc46, St8sia6, Setd7, Rmnd5a, Mycn, Tob2, Nradd, Ints2, Rpusd1, Chtf18, Ube4a, Shroom2, Mapk8ip1, Ahsa2, Zfr, Sh3bp5l, Sec24c,
Agmo, Nrp2, Il18, Bco2, Atf3, Acsm3, Cp, Trib2, Rita1, Ddx54, Fzd7, Eif4e, Slc1a2, Churc1, Trps1, Zfp438, Zdhhc12, Slc17a2, Zfp939, Xrn2, Zcchc3, Pbld2, 6820408C15Rik, Slc35e2, Ndufa13,
Ldha, Pole3, 4933430I17Rik, Rbm38, Cdh10, Selenoh, Ywhaq, Slain2, Igdcc3, Smg7, Col1a2, Ifnar1, Ppp5c, Ubxn4, Nop58, Zfp36l1, Madd, Ppil3, Nif3l1, Rel, Casp2, B3galnt2, Wnt11, Nelfa, Bloc1s2,
L3hypdh, Jkamp, LOC100862220, Gm21953, Gm21586, Gm20878, Spata31f1d, Spata31f1c, Trappc2b, Fam227a, Cby1, Pcsk5, Rbms3, Taf11, Fbn2, Plpp3, Actn1, Tmpo, Ppp6r2, Ndst1, Set, Plekha3, Rpl37, Zfp983, Arhgef19,
Rxra, Ppp2r1b, Raph1, Bcat1, Ctdsp2, Nhsl1, Tcf20, Tbc1d10b, Mylpf, Daxx, Col6a6, Slc52a3, Sash1, Sipa1l1, Nabp2, Hspe1, Hspd1, Gem, Srsf9, Pum1, Ascc3, Usp1, Pomp, Tns2, Zfp574,
Ing3, Gbp10, Myl12a, Fbxo11, Rgn, Phf12, Tmem121b, Tmem177, Pin4, Anapc7, Sync, Virma, Tmx3, Mthfd1l, Calm2, Asphd2, Sod2, Rapgef6, Ndufb1, Cpsf2, Bcl9, Rbm27, Hnrnph3, Prkag2, Ttc9c,
Hnrnpul2, Cox14, Smc3, Mtmr7, Mbtps2, Chd7, Idh2, Rsrc2, Kntc1, H3f3a, Mad2l2, Draxin, Fxyd6, Ino80d, Epc1, Scx, Nup107, Iigp1, Bzw1, Tmx4, Rpl34-ps1, Rpl34, Slc7a5, Galnt10, Zfp710,
Ncoa4, Dlst, Polr2h, Cps1, Tbc1d15, Clcc1, Arhgap18, Rgl1, Gadd45g, Atrnl1, Arpc5, Sp4, Mtmr14, Timm13, Ptms, Fnbp1, Ttc3, Pigp, Dab2ip, Tfdp2, Tgfbr1, Vamp4, Socs2, Elavl2, Arrb2,
Bfar, Heyl, Dab2, Shpk, Ammecr1l, Txn2, Thoc2, Zfp27, Wasl, Egr2, Ubfd1, Ears2, Zfp395, Tef, Smad6, Txndc16, Gpr137c, Ajm1, Cited2, Evi5l, Calm3, Mtfp1, Mindy2, Itpr1, Uchl3,
Slc30a1, Nfxl1, Ets2, Sox11, Dkk4, Tle6, Srrm2, Lin9, Hey1, Hnrnpa3, Tars1, Adam2, Dpf3, Gcat, Samd1, Gpd2, Abhd18, Tacc1, Sae1, Mlst8, Cep70, Trp53i11, H2az1, Cyp7a1, Galnt18,
Flrt1, Med26, Cct5, Atpsckmt, Igf1, Disp1, Parp8, Oaf, Zfand3, Naa25, Zbtb46, Hacd4, Nadsyn1, Dhcr7, Slc43a1, Prkci, Iqsec1, 5031439G07Rik, Ubtd1, Mms19, Rprd2, Fstl1, Arfip1, Atp2b1, Ptcd2,
Mtrex, Mrps27, Dusp7, Dnah5, Dhx29, Tst, Mpst, Elp5, Ctdnep1, Rbbp6, Phldb2, Gnpnat1, Dohh, Fdft1, Kcnd2, Fth1, Eci2, Aldh2, Ptgir, Kif20b, Faf1, Ldhb, Gm2a, Cln8, Atf2,
Krt39, Cdk17, Ip6k2, Clcn2, Gpr108, Cd164, Ctns, Syne3, Erbb2, Oxr1, Hemk1, Gatb, D630039A03Rik, Apbb2, BC005537, Oaz2, Slbp, Acyp1, Zfp37, Pradc1, Ing4, Cct7, Slc25a21, Ube2f, Dbi,
3110009E18Rik, Lsm14b, Cenpe, Scrt2, 1700025G04Rik, Kdm1a, Nhlrc2, Lrrk1, Dclre1a, Atxn7l1, Sephs2, Mapre3, Lsg1, Foxo6, Srek1ip1, Oard1, Nfya, Cwc27, Mettl23, Trappc4, Rps25, Pigq, Dscc1, Slc15a4, Ddr1,
Snx15, Sft2d1, Masp1, Khk, Eddm13, Anks1b, Slf2, Mtss2, Chmp7, Rcbtb1, Hacd3, Sema6a, Nol8, Cenpp, Twnk, Pde1b, Mrpl43, Atp6v1g1, Rpl22, Ints11, Gstp3, Cptp, Pum2, Inava, Hspa14,
Hsd17b4, Cdnf, Nadk, Krt23, Abca8b, Gatd1, Osbpl9, Fermt2, Cluh, Prkdc, Mcm4, Chrdl2, Tubb2b, Cmc2, Cenpn, Map3k14, Slc29a1, Dbp, Ap5z1, Lman2l, Htra2, Mycbp2, Gbp6, Top1, Tcea1,
Cul3, Psmb7, Ppp1r10, Pafah2, Mrps18b, Cbfb, Shprh, Akr1c6, H3c7, H2bc9, Alpl, Trappc1, Ndc1, Cntrob, Slc35b1, Nr2f2, Psma3, Myzap, Btbd17, Ahcyl2, Tbx3, Dgkh, Nuak1, Ncoa2, Dr1,
Tnfaip3, Fgf20, Rdm1, Nfu1, Col13a1, Rab27b, Ugt1a5, Atoh8, Cap1, Kalrn, Erap1, Ebf2, Cxxc5, Map4k4, Rnasek, Hnrnpab, Fmo1, Zfp40, Sugt1, Tead1, Ppp1r3g, Perp, Cpz, Gldc, Zfp707,
Spag9, Dnpep, Prcc, Npb, Kdm3a, Nmt1, Ap5s1, Got2, Six5, B3gnt2, Gmfb, Usp32, Irgq, Dach1, Reep3, Zfp7, Ubtf, Pak1, Sgf29, Tmt1a, Rhobtb2, Nudt7, Nvl, Ubn2, Mrps18c
